Organism: Mus musculus
Source: miEAA, NPInter mature

microRNAs (49):
mmu-miR-367-3p, mmu-miR-92a-3p, mmu-miR-495-3p, mmu-miR-290a-5p, mmu-miR-1192, mmu-miR-370-3p, mmu-miR-293-5p, mmu-miR-17-5p, mmu-miR-136-5p, mmu-miR-137-3p, mmu-miR-6383, mmu-miR-20a-5p, mmu-miR-25-3p, mmu-miR-32-5p, mmu-miR-146a-5p, mmu-miR-6240, mmu-miR-29b-3p, mmu-miR-363-3p, mmu-miR-758-3p, mmu-miR-369-3p, mmu-miR-215-5p, mmu-miR-196a-5p, mmu-miR-146b-5p, mmu-miR-10a-5p, mmu-miR-106a-5p,
mmu-miR-92b-3p, mmu-miR-10b-5p, mmu-miR-6901-5p, mmu-miR-106b-5p, mmu-miR-139-5p, mmu-miR-362-5p, mmu-miR-665-3p, mmu-miR-7239-3p, mmu-miR-292a-5p, mmu-miR-582-5p, mmu-miR-184-3p, mmu-miR-192-5p, mmu-miR-760-3p, mmu-miR-500-3p, mmu-miR-93-5p, mmu-miR-29c-3p, mmu-miR-339-5p, mmu-miR-20b-5p, mmu-miR-153-3p, mmu-miR-376c-3p, mmu-miR-325-3p, mmu-miR-1928, mmu-miR-33-5p, mmu-miR-196b-5p

microRNA set: AC117232.1
